# HCC1954

Organism: Homo sapiens
Source: Enrichr library DepMap CRISPR GeneDependency CellLines 2023
Set type: genes whose CRISPR knockout reduces the fitness of a cancer cell line
Resource: https://depmap.org/

Genes (370):
ABCD3, ABHD15, ADSS2, AKR1B15, ALDOC, AMY2A, ANKRD17, ANKRD65, AQP7, ARHGAP29, ARHGEF5, ARID2, ARL4D, ARMC5, ARMC6, ARPP19, ASB3, ATAD2, ATIC, ATP23, ATP5MC2, ATP5MG, ATXN10, BAP1, BAZ1A,
BIRC6, BLTP2, BMF, BRAT1, BTNL9, C10orf88, C1D, C3orf38, C5orf15, CACNB3, CAD, CAND1, CAPG, CCDC12, CCDC43, CCNB1IP1, CCNC, CD177, CD2BP2, CDC42EP2, CDH24, CEBPE, CEP131, CEP72, CEPT1,
CHD8, CHTOP, CKS2, CLPTM1L, CNOT9, COA5, COASY, COQ2, COXFA4, CRIPT, CSH2, CTAGE9, CTDNEP1, CTRB2, CWC25, CXADR, CXCL2, CYB5R4, CYRIB, DDN, DDX1, DHODH, DHX35, DIP2B, DLGAP5,
DPM3, DUXA, EAF1, EDC4, EEF1A1, EGFR, EIF3L, ELMO2, ENO1, EPOP, ERBB2, ESYT1, ETNK1, EXT1, FAM89B, FAR2, FCGR1A, FERMT2, FGFR1OP2, FGFR4, FITM2, FOSL1, FOXL2, FOXM1, FPGS,
GATAD2A, GJA3, GMNN, GOLGA6L6, GOLGA8N, GOT2, GPAT2, GPR137, GRAP, GRK2, GRK6, GSDMA, GSDMB, H2AC21, H2AC7, H2BC26, HAPLN2, HECTD1, HEXIM1, HNRNPUL2, HOXC13, HSD17B12, HSF1, HUS1, HYDIN,
ICE2, IDH3A, IGF2BP2, IMPDH2, INTS10, INTS15, INTS4, IPPK, IRF2BP2, IST1, ITGAV, ITGB5, KATNB1, KCTD10, KDM8, KIAA1143, KIDINS220, KIF14, KIFBP, KIFC1, KLF16, KRT28, KRT31, KRT8, KRTAP10-9,
KRTAP21-1, KRTAP4-3, KXD1, LCE1B, LCE1F, LCE2C, LCMT1, LGALS9, LGALS9B, LGI1, LLPH, LRRC73, LSM12, LST1, LTB4R, MAP1LC3B, MARCHF5, MARCKS, MATR3, MBTPS2, MEAF6, MED7, METTL17, MICOS10, MIEN1,
MIX23, MRPL14, MRPL24, MRPS31, MSL1, MT1G, MTCH2, MYBL2, MYBPHL, MZT2A, NAA35, NACA2, NAMPT, NASP, NCOA4, NDE1, NDUFA5, NDUFAF3, NDUFB4, NFRKB, NKD2, NME2, NPEPPS, NPM1, NR2C2AP,
NSMCE1, NSMCE2, NSMCE4A, NUP58, NUTM2A, NXPE3, OLFML3, OR10A4, OR10G2, OR2V2, OR4C46, OR4K1, OR4N2, OR5A1, OR5L2, OR6C6, PARL, PCNX3, PDS5A, PDZK1, PFAS, PHC1, PIGL, PIK3CA, PLEKHM1,
POLQ, POLR2M, PPP1R1A, PPP1R3E, PPP4R3A, PROCA1, PTEN, PTP4A1, QRICH1, RAB10, RAB11A, RAB24, RAB35, RAB5C, RAB6A, RAB7A, RANBP1, RANBP3, RASA4, RBBP7, RBM10, RBM23, RBM4B, RCOR2, REC8,
RELA, RFK, RGP1, RGS14, RMI2, RNASEK, RNF40, RNH1, RPIA, RPL13A, RPL15, RPL21, RPL23A, RPL35A, RPL36A, RPL6, RPL7L1, RPS10, RPS2, RPSA, RRN3, RSAD1, RTN3, RTRAF, SCG5,
SCNM1, SCYL1, SEPHS2, SERINC4, SFTA2, SIGLEC11, SIGMAR1, SLC12A7, SLC2A1, SLC2A13, SLC38A2, SLC3A2, SLC4A7, SLC6A17, SLC6A18, SLC6A19, SLC7A1, SLC7A5, SMG1, SMIM3, SMIM7, SNRPD3, SNTA1, SNX14, SOWAHC,
SPECC1L, SPINT1, SPRR1B, SQLE, SREBF1, STAG2, STAMBP, STARD7, STN1, STRIP1, STX4, SUMO2, TACC3, TADA2A, TBL1XR1, TCERG1, TEN1, TERT, TFAP2C, TGIF1, THOC6, TIPRL, TMCO6, TMEM230, TMEM41A,
TMSB10, TNPO1, TNS2, TOX4, TPPP, TRIM41, TRIM43, TRIM52, TRIM7, TRIP13, TROAP, TSGA10IP, TSLIG3B, TSSK4, TUSC2, UAP1, UBA6, UBC, UBE2A, UIMC1, UMPS, UQCC1, USP14, USP18, UXS1,
VMA21, VOPP1, VPS16, VPS36, WARS2, WASHC5, WBP4, WDR36, WDR70, WDR73, XPR1, XRCC2, YPEL1, YWHAZ, ZBTB7B, ZC3H13, ZFX, ZNF143, ZNF689, ZNRD2
